Organism: Homo sapiens
Source: Harmonizome dataset GO Biological Process Annotations
Set type: biological process
Association: gene-biological process associations from curated gene annotations
Measurement: association by literature curation

Genes (16):
DVL2 IRX1 HES5 RIPPLY1 MEOX2 COBL IRX2 DLL1 OSR1 HOXA2 MTF2 MAFB IRX3 MEOX1 MSGN1 MLLT3

Gene set: segment specification
The process in which segments assume individual identities; exemplified in insects by the actions of the products of the homeotic genes. (Gene Ontology, GO_0007379)
Link: http://amigo.geneontology.org/amigo/term/GO:0007379
